Compound: PD000923
Species: Homo sapiens
Database: Probes & Drugs

Targets (23):
- NOS1 (nitric oxide synthase 1): inhibitor; biochemical pActivity 5.3
- CYP3A4 (cytochrome P450 family 3 subfamily A member 4): biochemical pActivity 4.4
- NOS2 (nitric oxide synthase 2): inhibitor; biochemical pActivity 5.24; cellular pActivity 4.62
- BLM (BLM RecQ like helicase): biochemical pActivity 8.85
- APEX1 (apurinic/apyrimidinic endodeoxyribonuclease 1): biochemical pActivity 4.9
- HPGD (15-hydroxyprostaglandin dehydrogenase): biochemical pActivity 4.62
- NOS3 (nitric oxide synthase 3): inhibitor; biochemical pActivity 5.66; cellular pActivity 4.44
- FBXO3 (F-box protein 3): biochemical pActivity 4.65
- MAPT (microtubule associated protein tau): biochemical pActivity 4.8
- THRB (thyroid hormone receptor beta): biochemical pActivity 4.35
- KDM4E (lysine demethylase 4E): biochemical pActivity 4.45
- NFO: biochemical pActivity 5.9
- CYP1A2 (cytochrome P450 family 1 subfamily A member 2): biochemical pActivity 5.6
- RECQL (RecQ like helicase): biochemical pActivity 4.55
- HSD17B10 (hydroxysteroid 17-beta dehydrogenase 10): biochemical pActivity 4.5
- RORC (RAR related orphan receptor C): biochemical pActivity 4.75
- NPSR1 (neuropeptide S receptor 1): biochemical pActivity 4.6
- CHRM1 (cholinergic receptor muscarinic 1): biochemical pActivity 7.0
- KMT2A (lysine methyltransferase 2A): biochemical pActivity 4.8
- CYP2C19 (cytochrome P450 family 2 subfamily C member 19): biochemical pActivity 5.8
- TDP1 (tyrosyl-DNA phosphodiesterase 1): biochemical pActivity 5.9
- TSHR (thyroid stimulating hormone receptor): biochemical pActivity 4.4
- MEN1 (menin 1): biochemical pActivity 4.8
